tRNA methylthiolation
Canis lupus familiaris, Gene Ontology annotations

The addition of a methylthioether group (-SCH3) to a nucleotide in a tRNA molecule.

Identifier: GO:0035600
Parent terms: is a tRNA modification
Aspect: biological process
Evidence codes: IEA electronic annotation

Genes annotated directly (2):
- CDK5RAP1 (CDK5 regulatory subunit associated protein 1): involved in, IEA
- CDKAL1 (CDK5 regulatory subunit associated protein 1 like 1): involved in, IEA
